Set: HP_PROXIMAL_FEMORAL_EPIPHYSIOLYSIS
Species: Homo sapiens
Database: MSigDB 2026.2.Hs, Human Phenotype Ontology
Description: Proximal femoral epiphysiolysis. Slipped capital femoral epiphysis is defined as a posterior and inferior slippage of the proximal epiphysis of the femur onto the metaphysis (femoral neck), occurring through the physeal plate during the early adolescent growth spurt. [https://orcid.org/0000-0002-0736-9199]
Exact source: HP:0006461

Members (8):
BRF1 DNAJC21 EFL1 PCNT RET RSPRY1 SBDS SRP54
